Therapeutic Target Database, successful target

Drugs by highest clinical status
Approved: Olanzapine/fluoxetine combination (antagonist); Dasotraline (inhibitor)
Phase 2: OPC-64005; RP5063 (partial agonist)
Phase 1: Brilaroxazine


Target: Serotoninnorepinephrinedopamine reuptake (SNDR)
